# lacrimal duct obstruction

Organism: Mus musculus
Source: Alliance of Genome Resources disease annotations
Evidence codes: IEA electronic annotation

Interference with the secretion of tears by the lacrimal glands. Obstruction of the LACRIMAL SAC or NASOLACRIMAL DUCT causing acute or chronic inflammation of the lacrimal sac (DACRYOCYSTITIS). It is caused also in infants by failure of the nasolacrimal duct to open into the inferior meatus and occurs about the third week of life. In adults occlusion may occur spontaneously or after injury or nasal disease. (Newell, Ophthalmology: Principles and Concepts, 7th ed, p250)

Associated genes (1):
- Igsf3 (immunoglobulin superfamily, member 3): implicated via orthology, IEA based on IGSF3 (Hsa)

Further genes annotated to more specific terms (1):
- Trp63 (transformation related protein 63)

Identifier: DOID:13929
Synonyms: blocked lacrimal canaliculus; IGSF3-RELATED CONDITION; lacrimal duct defect; Lacrimal Duct Obstructions; LCDD; NASOLACRIMAL DUCT OBSTRUCTION
Parent terms: is a lacrimal apparatus disease
Child terms with annotated genes: ADULT syndrome (1)
